Organism: Homo sapiens
Source: MSigDB 2026.2.Hs, GTRD transcription factor targets

Members (17):
STAT6, CUEDC1, MIR4518, U3, STUM, CEACAM19, SYT5, GINS3, PNPLA6, RAB37, ITGAL, RFX1, ASS1, RPH3AL, LIG1, DRC4, DNM2

Gene list: ZNF23_TARGET_GENES
Genes containing one or more binding sites for UniProt:P17027 (ZNF23) in their promoter regions (TSS -1000,+100 bp) as identified by GTRD version 20.06 ChIP-seq harmonization.
Publication: PMID 30445619
Exact source: P17027
